# PMC6106977 F1

Organism: Homo sapiens
Source: Enrichr library PFOCR Pathways 2023
Set type: genes read from a pathway figure of a published paper
Resource: https://pfocr.wikipathways.org/

Genes (16):
- ATF3 (activating transcription factor 3)
- DTL (denticleless E3 ubiquitin protein ligase adapter)
- EYA2 (EYA transcriptional coactivator and phosphatase 2)
- EZH2 (enhancer of zeste 2 polycomb repressive complex 2 subunit)
- IDH1 (isocitrate dehydrogenase (NADP(+)) 1)
- IRS2 (insulin receptor substrate 2)
- MTDH (metadherin)
- MYC (MYC proto-oncogene, bHLH transcription factor)
- PRDM1 (PR/SET domain 1)
- PTEN (phosphatase and tensin homolog)
- RPA1 (replication protein A1)
- RUNX2 (RUNX family transcription factor 2)
- SEC23A (SEC23 homolog A, COPII component)
- SEPTIN7 (septin 7)
- SOX4 (SRY-box transcription factor 4)
- UBE3C (ubiquitin protein ligase E3C)

Study: PMC6106977
